Organism: Homo sapiens
Source: Comparative Toxicogenomics Database

Marker or mechanism genes (8):
- AP3D1 (adaptor related protein complex 3 subunit delta 1): OMIM 617050
- BLOC1S3 (biogenesis of lysosomal organelles complex 1 subunit 3): OMIM 614077
- BLOC1S6 (biogenesis of lysosomal organelles complex 1 subunit 6): OMIM 614171
- DTNBP1 (dystrobrevin binding protein 1): OMIM 614076
- HPS3 (HPS3 biogenesis of lysosomal organelles complex 2 subunit 1): OMIM 614072
- HPS4 (HPS4 biogenesis of lysosomal organelles complex 3 subunit 2): OMIM 614073
- HPS5 (HPS5 biogenesis of lysosomal organelles complex 2 subunit 2): OMIM 614074
- HPS6 (HPS6 biogenesis of lysosomal organelles complex 2 subunit 3): OMIM 614075

Disease: Hermanski-Pudlak Syndrome
Identifier: MESH:D022861
